Gene list: intraciliary transport particle
Species: Homo sapiens
Database: Harmonizome dataset COMPARTMENTS Curated Protein Localization Evidence Scores
Description: A nonmembrane-bound oligomeric protein complex that participates in bidirectional transport of molecules (cargo) along axonemal microtubules. (Gene Ontology, GO_0030990)
Set type: cellular component
Association: protein-cellular component associations by integrating evidence from manual literature curation
Measurement: association by literature curation

Genes (28):
- WDR19 (WD repeat domain 19)
- WDR35 (WD repeat domain 35)
- IFT122 (intraflagellar transport 122)
- IFT140 (intraflagellar transport 140)
- IFT43 (intraflagellar transport 43)
- TTC21B (tetratricopeptide repeat domain 21B)
- IFT57 (intraflagellar transport 57)
- IFT80 (intraflagellar transport 80)
- IFT172 (intraflagellar transport 172)
- IFT81 (intraflagellar transport 81)
- IFT74 (intraflagellar transport 74)
- IFT27 (intraflagellar transport 27)
- IFT20 (intraflagellar transport 20)
- IFT52 (intraflagellar transport 52)
- IFT54 (intraflagellar transport 54)
- IFT88 (intraflagellar transport 88)
- IFT70A (intraflagellar transport 70A)
- IFT70B (intraflagellar transport 70B)
- IFT46 (intraflagellar transport 46)
- IFT38 (intraflagellar transport 38)
- KIF3B (kinesin family member 3B)
- IFT25 (intraflagellar transport 25)
- KIF3A (kinesin family member 3A)
- DYNC2LI1 (dynein cytoplasmic 2 light intermediate chain 1)
- KIF17 (kinesin family member 17)
- IFT56 (intraflagellar transport 56)
- IFT22 (intraflagellar transport 22)
- KIFAP3 (kinesin associated protein 3)
